Organism: Homo sapiens
Source: Gene Ontology annotations
Aspect: biological process
Further genes annotated only to more specific terms: 335
Evidence codes: IBA biological aspect of ancestor; IDA direct assay; IEA electronic annotation

Genes annotated directly (2):
- GUK1 (guanylate kinase 1): involved in, IDA PMID:8663313; IEA
- FHIT (fragile histidine triad diadenosine triphosphatase): involved in, IDA PMID:9323207; IBA

Genes annotated directly: involved in, IEA (7):
ACACB, GMPR, GMPR2, NMNAT1, PRPS1, PRPS1L1, PRPS2

GO term: purine nucleotide metabolic process
The chemical reactions and pathways involving a purine nucleotide, a compound consisting of nucleoside (a purine base linked to a deoxyribose or ribose sugar) esterified with a phosphate group at either the 3' or 5'-hydroxyl group of the sugar.
Identifier: GO:0006163
Synonyms: purine nucleotide metabolism
Parent terms: is a nucleotide metabolic process; is a purine-containing compound metabolic process
Child terms with annotated genes: purine nucleotide biosynthetic process (171); purine nucleotide catabolic process (77); NADP+ metabolic process (31); purine ribonucleotide metabolic process (270); purine deoxyribonucleotide metabolic process (20); NAD+ metabolic process (42); cyclic purine nucleotide metabolic process (47)
